UBA3
Homo sapiens, miEAA, NPInter mature

microRNAs (18):
hsa-miR-216b-5p, hsa-miR-29b-2-5p, hsa-miR-675-3p, hsa-miR-29c-3p, hsa-miR-569, hsa-miR-1279, hsa-miR-21-3p, hsa-miR-126-3p, hsa-miR-516a-3p, hsa-miR-4268, hsa-miR-29a-3p, hsa-miR-766-3p, hsa-miR-1178-3p, hsa-miR-516b-3p, hsa-miR-377-3p, hsa-miR-3149, hsa-miR-767-3p, hsa-miR-656-3p
